photoreceptor cell terminal bouton
Drosophila melanogaster, FlyBase phenotype annotations (phenotypic class, or the anatomical structure affected)

Genes whose perturbation gives this phenotype (1):
- Sms (Spermine synthase): Sms<e00382> (adult stage) PMID:29097652
